Organism: Homo sapiens
Source: Harmonizome dataset HMDB Metabolites of Enzymes
Set type: metabolite
Association: protein-metabolite associations by manual literature curation
Measurement: association by literature curation

Genes (80):
ACAP1, ASAP1, ATP10A, ATP10B, ATP10D, ATP11A, ATP11B, ATP11C, ATP8A1, ATP8A2, ATP8B1, ATP8B2, ATP8B3, ATP8B4, ATP9A, CAVIN2, INPP5D, INPPL1, PIGA, PIGB, PIGC, PIGF, PIGG, PIGH, PIGL,
PIGM, PIGN, PIGO, PIGQ, PIGS, PIGT, PIGU, PIGV, PIGW, PIGX, PIGY, PIGZ, PIK3C3, PIK3CA, PIK3CB, PIK3CD, PIK3CG, PIP4P1, PIP4P2, PISD, PITPNA, PITPNB, PITPNC1, PITPNM1, PITPNM2,
PITPNM3, PLA1A, PLCB1, PLCB2, PLCB3, PLCB4, PLCD1, PLCD3, PLCD4, PLCE1, PLCG1, PLCG2, PLCH1, PLCH2, PLCXD1, PLCXD2, PLCXD3, PLCZ1, PLEKHA8, PLSCR1, PLSCR2, PLSCR3, PLSCR4, PLSCR5, PLTP,
PREX1, PTDSS1, PTDSS2, PTEN, TPTE2

Set: PIP(20:3(5Z,8Z,11Z)/18:2(9Z,12Z))
Link: http://www.hmdb.ca/metabolites/HMDB10009
